# spastic ataxia

Organism: Saccharomyces cerevisiae S288C
Source: Alliance of Genome Resources disease annotations
Evidence codes: IEA electronic annotation

A hereditary ataxia that is characterized by early onset of cerebellar ataxia, pyramidal tract signs and peripheral neuropathy.

Associated genes (5):
- AFG3 (AAA family ATPase AFG3): implicated via orthology, IEA based on AFG3L2 (Hsa)
- COQ4 (ubiquinone biosynthesis protein COQ4): implicated via orthology, IEA based on COQ4 (Hsa)
- TUB1 (alpha-tubulin TUB1): implicated via orthology, IEA based on TUBA4A (Hsa)
- TUB3 (alpha-tubulin TUB3): implicated via orthology, IEA based on TUBA4A (Hsa)
- YTA12 (m-AAA protease subunit YTA12): implicated via orthology, IEA based on AFG3L2 (Hsa)

Further genes annotated to more specific terms (2):
MSM1, SNC1

Identifier: DOID:0050952
Parent terms: is a hereditary ataxia; is a intellectual disability; is a optic atrophy; is a Spinocerebellar Ataxias; is a Muscle Spasticity
Child terms with annotated genes: spastic ataxia 1 (1); spastic ataxia 3 (1); spastic ataxia 5 (2)
